ASIC4 (Homo sapiens): relations recorded in MSigDB transcription factor motif sets

ASIC4 has its expression controlled by ATP12A; FOXO4; NKX2-1; STAT3; TCF3; TP53; ZEB1.